# azurophil granule lumen

Organism: Homo sapiens
Source: Harmonizome dataset GO Cellular Component Annotations 2023
Set type: cellular component
Association: gene-cellular component associations from curated gene annotations
Measurement: association by literature curation

The volume enclosed by the membrane of an azurophil granule, a primary lysosomal granule found in neutrophil granulocytes that contains a wide range of hydrolytic enzymes and is released into the extracellular fluid. (Gene Ontology, GO_0035578)

Genes (90):
ARSB, UNC13D, ANXA2, CTSA, BPI, ARHGAP45, GALNS, SDCBP, PTGES2, CTSC, DYNC1H1, FAF2, ORM2, CCT2, PYGB, GRN, VCP, HEXB, SLC18A1, GM2A, MNDA, C3, HRNR, STK11IP, TRAPPC1,
NAPRT, PRKCD, ACTR2, SERPINB3, S100A7, TUBB2A, GCA, GNS, ACTR10, PSMD1, TXNDC5, RNASET2, CYB5R3, MAPK1, TOLLIP, ARG1, GGH, FTL, LYZ, PRDX6, CCT8, GLB1, DNAJC3, GLA, MPO,
ARSA, FRK, RNASE2, RETN, TTR, NPC2, FUCA1, TUBB4B, DEFA1, PRTN3, AZU1, RNASE3, PA2G4, LGALS13, DEFA3, FUCA2, SERPINA3, ACLY, ELANE, NHLRC3, DSN1, IST1, FABP5, PYCARD, GDI2,
HEBP2, MAN2B1, PRSS8, PADI2, PRSS2, C6orf120, DPP7, AGA, IMPDH1, GUSB, TADA2A, CREG1, PRSS57, CTSG, CPPED1

Link: http://amigo.geneontology.org/amigo/term/GO:0035578
